# 8p23 1 copy number variation syndrome

Organism: Homo sapiens
Source: Harmonizome dataset WikiPathways Pathways 2024
Set type: pathway
Association: protein-pathway associations from curated pathways
Measurement: association by literature curation

Genes (54):
AXIN1, BLK, BMP1, C8orf74, CGAS, CLDN23, CSTA, CTNNB1, CTSB, CTSD, DEFB134, DEFB135, DEFB136, ERI1, FAM167A, FCGR2A, FCGR2B, FDFT1, GATA4, HEPACAM2, HSPD1, MAPK1, MAPK3, MCRS1, MEPE,
MFHAS1, MSRA, MTMR6, MTMR7, MTMR8, MTMR9, NEIL2, NKX6-1, NUMA1, PDX1, PINX1, PPP1R3B, PRSS51, PRSS55, RAF1, RP1L1, S100A10, SGPL1, SLBP, SLC2A4, SLC35G5, SOX7, TBX5, TERF1, TERT,
TLR2, TLR4, TNKS, XKR6

Link: https://www.wikipathways.org/pathways/WP5346.html
